Organism: Homo sapiens
Source: KEA3, STRING library
Content: functional partners from STRING

Associated proteins (880):
A1BG-AS1, AAK1, ABCA2, ABHD17A, ABLIM1, ABLIM3, ABTB1, ACACB, ACAP3, ACTA1, ACTA2, ACTB, ACTC1, ACTG1, ACTG2, ACTN1, ACTN4, ACTR1B, ACTRT1, ADD1, ADGRD2, ADK, AGAP2, AGAP3, AICDA,
AK8, AK9, AKT1, ALX1, AMFR, AMPD1, AMPD2, AMPH, ANK1, ANKRD52, ANO10, ANO8, ANP32A, ANP32D, AOC2, AP1B1, AP1M1, AP2A1, AP2A2, AP2B1, AP2M1, AP2S1, AP3B1, AP3B2, AP3S1,
AP3S2, AP4B1, APBB1IP, ARF1, ARF3, ARF4, ARF5, ARF6, ARFGAP1, ARHGAP35, ARHGEF11, ARHGEF3, ARL11, ARL14, ARL15, ARL17A, ARL17B, ARL4A, ARL4C, ARL4D, ARL5A, ARL5B, ARL5C, ARL6, ARL8A,
ARL9, ARPC5L, ASAH2, ASH2L, ASIC2, ASTN1, ATAD2, ATAD2B, ATCAY, ATG2A, ATG2B, ATG9A, ATM, ATN1, ATP2B2, ATP2B3, ATP5F1D, ATP6V0A1, ATP6V0A2, ATP6V0A4, ATP6V1A, ATP6V1G2, ATP8B3, ATR, AVIL,
BAP1, BCCIP, BIN1, BOLA2, BOLA2B, BRCC3, BRD2, BRD3, BRD4, BRDT, BRINP2, BRINP3, BTK, CACNA2D3, CACNB1, CACTIN, CALM1, CALM2, CALM3, CAMK1G, CAMK4, CAMSAP1, CAPN15, CASK, CASKIN1,
CDC34, CDC42, CDC50A, CDH1, CDH17, CDH2, CDIPT, CDK16, CDK17, CDK18, CDK3, CDK4, CDK5, CDK5R1, CDK5R2, CDK6, CDKN2C, CETN1, CETN2, CETN3, CHD3, CHD4, CHD5, CHMP3, CHST15,
CIC, CLIP1, CLIP3, CLIP4, CLPTM1, CLTC, CNKSR1, CNPPD1, COP1, COPB1, COPS5, COPS6, CORO1A, CORO6, COX6A1, CPLANE2, CRACR2A, CSNK1A1, CSNK1A1L, CSNK1D, CSNK1E, CSNK1G1, CSNK1G2, CSNK1G3, CSNK2A2,
CTNNA1, CTNNB1, CTNND1, CXCR5, CYSLTR1, CYTH1, CYTH3, DAB2, DAB2IP, DACH2, DACT3, DAPK1, DAPK3, DCLK1, DDX19B, DGKB, DGKE, DGKI, DGKQ, DGKZ, DIAPH2, DIPK1B, DIRAS1, DIRAS3, DLG4,
DLGAP4, DNAJB2, DNASE1L1, DNM2, DPP7, DRC9, DUSP8, DVL1, EFR3A, EFR3B, EIF3F, ELF1, ELOVL2, ELOVL4, EPB41, EPB41L1, EPHA6, EPN1, EPN2, EPN3, ERBB3, EVI5L, EXOC2, EXOC3, EXOC3L1,
EXOC4, EXOC5, EXOC6, EXOC6B, EXOC7, EXOC8, EZR, FARP2, FAU, FBRSL1, FBXL19, FER, FERMT3, FGF12, FGGY, FIG4, FKBP8, FMN1, FN1, FRAT1, FYB1, FYN, FZD5, FZR1, GABRQ,
GAK, GART, GBF1, GCK, GGA3, GGH, GHDC, GIPC3, GIT1, GK, GK2, GK5, GLE1, GLI4, GLO1, GNA11, GNE, GPR153, GPR176, GRHL2, GSK3A, GSN, GTF3C5, GUCA1B, GUK1,
HEXIM1, HEXIM2, HGS, HK1, HPCA, HPCAL1, HPCAL4, HRAS, HSPBP1, ICA1, IGDCC4, ILKAP, IMPA1, IMPA2, IMPDH1, IMPDH2, INF2, INPP1, INPP4A, INPP4B, INPP5A, INPP5B, INPP5D, INPP5E, INPP5F,
INPP5J, INPP5K, INPPL1, INSRR, INTS10, IP6K1, IP6K3, IPMK, IPO4, IPO5, IQGAP1, IQSEC1, IQSEC2, ISG15, ISYNA1, ITGB1, ITPK1, ITPKA, ITPKB, ITPKC, ITSN1, ITSN2, JPH4, JUP, KAT2A,
KAT2B, KATNA1, KATNAL1, KATNAL2, KCNA2, KCNIP2, KCNIP3, KCNIP4, KCNJ6, KIAA2012, KIFC2, KLC2, KLF16, KREMEN1, KREMEN2, L3MBTL1, LAPTM4B, LCMT1, LMF2, LPAR1, LRGUK, LRP2, MAGI2, MAGI3, MAP1B,
MAP1LC3A, MAP1S, MAP2K1, MAP2K2, MAP2K5, MAP3K11, MAP3K19, MAP4K4, MAPK1, MAPK11, MAPK14, MAPK8IP1, MAPK8IP3, MAPKAP1, MAPRE3, MARCKS, MCEE, MCF2L, MED7, MEF2D, MGRN1, MIB2, MINK1, MINPP1, MIOX,
MLLT1, MON2, MORN4, MPND, MRPL3, MRPL9, MRPS26, MRPS5, MSN, MTM1, MTMR8, MTMR9, MTOR, MTSS2, MYH10, MYH9, MYO1E, MYO1F, MYO1G, MYO5A, MYO5B, MYO5C, MYO9B, MYSM1, NACC1,
NAGK, NARS2, NCALD, NCS1, NDOR1, NEDD4, NEDD8, NEDD8-MDP1, NET1, NHERF2, NMB, NME8, NRP1, NUMB, OASL, OCRL, OPN5, ORAI1, ORC1, OSBPL5, OSBPL7, PAF1, PARD3, PARD3B, PCYT2,
PDE1B, PDE4A, PDE7A, PDHX, PDPK1, PDXK, PDZD2, PFKL, PFKM, PFKP, PFN1, PFN2, PFN4, PGS1, PHB1, PHB2, PI4K2A, PI4K2B, PI4KA, PI4KB, PIAS4, PIK3C2A, PIK3C2B, PIK3C2G, PIK3C3,
PIK3CA, PIK3CB, PIK3CD, PIK3CG, PIK3R1, PIK3R2, PIK3R3, PIK3R4, PIK3R5, PIK3R6, PIKFYVE, PIP4K2A, PIP4K2B, PIP4K2C, PIP4P1, PIP4P2, PIP5K1A, PIP5K1B, PIP5KL1, PITPNA, PITPNB, PITPNC1, PITPNM1, PITPNM2, PITPNM3,
PKN1, PKN2, PKN3, PKP4, PLA2G4A, PLCB1, PLCB2, PLCB3, PLCB4, PLCD1, PLCD3, PLCD4, PLCE1, PLCG1, PLCG2, PLCH1, PLCH2, PLCL1, PLCL2, PLCZ1, PLD1, PLD2, PLD6, PLEK, PLEKHG4,
PLEKHM2, PLLP, PLXNA1, PLXNA2, PLXNA3, PLXNA4, PNCK, PNPLA2, PNPLA6, PNPLA7, POLR2E, POTEE, POTEF, POTEI, POTEJ, PP2D1, PPEF1, PPEF2, PPM1D, PPM1E, PPM1F, PPM1K, PPM1L, PPME1, PPP1CA,
PPP1CB, PPP1CC, PPP1R12C, PPP1R9B, PPP2CA, PPP2CB, PPP2R1A, PPP2R2B, PPP2R5B, PPP2R5E, PPP3CA, PPP3CB, PPP3CC, PPP3R1, PPP4C, PPP5C, PPP5D1P, PPP6C, PRDM16, PREX1, PREX2, PRIM1, PRKACA, PRKACB, PRKACG,
PRKAR1B, PRKAR2B, PRKCD, PRKCE, PRKCG, PRKCH, PRKCQ, PRKDC, PRKG1, PRKG2, PRKX, PRR12, PSD, PSD2, PSD3, PSMA1, PSMA2, PSMA3, PSMA4, PSMA5, PSMA6, PSMA7, PSMA8, PSMB1, PSMB10,
PSMB11, PSMB2, PSMB3, PSMB5, PSMB7, PSMB8, PSMC1, PSMC2, PSMC3, PSMC4, PSMC5, PSMC6, PSMD1, PSMD14, PSMD3, PSMD4, PSMD7, PTEN, PTK2B, PTPRM, PXN, RAB10, RAB11A, RAB11B, RAB12,
RAB13, RAB15, RAB25, RAB28, RAB34, RAB35, RAB36, RAB3A, RAB3IL1, RAB40A, RAB40AL, RAB40B, RAB40C, RAB41, RAB44, RAB6A, RAB6B, RAB6C, RAB7A, RAB7B, RAB8A, RAB8B, RABGGTB, RABL2A, RABL2B,
RABL6, RAC1, RAC2, RAC3, RACK1, RAD17, RAD23A, RAD23B, RAG1, RALA, RALB, RANBP6, RAP1A, RASD1, RASD2, RASEF, RASGRF2, RASGRP1, RASGRP2, RASIP1, RASSF4, RAX2, RB1CC1, RBSN, RDX,
REXO1, RHBDL1, RHBDL3, RHOA, RHOB, RHOBTB1, RHOBTB2, RHOBTB3, RHOC, RHOD, RHOF, RHOG, RHOH, RHOJ, RHOQ, RHOT2, RHOU, RHOV, RIOK3, RIPOR1, RNASEH2A, RND1, RND2, RND3, RNF115,
RNF126, RNF208, ROCK1, ROCK2, RPL18, RPL3, RPL3L, RPS27A, RPS3, RPS6KA4, RRAS, RTKN, RUSC2, RYR1, SACM1L, SARAF, SART1, SBF1, SBF2, SCAF1, SCARF2, SCIN, SCRIB, SEC14L1, SEC14L2,
SEC14L3, SEC14L5, SEC61G, SELENOH, SEMA3A, SEPTIN5, SERPINA4, SERPINB5, SERTAD2, SF3A2, SFT2D1, SFT2D2, SGIP1, SH2D1A, SH2D1B, SH3GL1, SH3GL2, SH3PXD2A, SH3PXD2B, SHANK1, SHANK2, SHC3, SHPK, SHROOM3, SIPA1,
SKAP1, SKIC8, SLC2A10, SLC2A12, SLC2A13, SLC2A6, SLC2A8, SLX1A, SLX1B, SMG1, SMN1, SMURF1, SNAP23, SNAP25, SNAP29, SNAP47, SNAP91, SNAPC4, SNCA, SNPH, SNX5, SNX6, SON, SPTAN1, SPTBN2,
SPTBN4, SPTLC1, SRC, SRCIN1, SRP54, SRPRA, SSH3, ST8SIA1, STAB1, STAB2, STAMBP, STAMBPL1, STIM1, STK11, STK4, STOML2, STRN, STRN4, STX1A, STXBP1, STXBP2, SUCNR1, SYK, SYN1, SYNGAP1,
SYNJ1, SYNJ2, SYT1, SYT2, SYT3, TAB1, TADA3, TAMALIN, TBC1D16, TBC1D20, TBL1X, TBL1XR1, TBXA2R, TCIRG1, TCP1, TESK1, TLN1, TLN2, TLNRD1, TMED5, TMEM205, TMEM259, TMTC2, TMUB1, TMUB2,
TNS1, TRIM23, TRIM27, TRIM62, TRPM2, TRRAP, TSR3, TTBK1, TTBK2, TTC7A, TTC7B, TTLL11, TUFM, TUT1, UBB, UBBP4, UBC, UBD, UBE2A, UBE2B, UBE2G1, UBE2N, UBE2U, UBL4A, UBL4B,
UBL7, UBQLN1, UBQLN2, UBQLN3, UBQLN4, UBQLNL, UBR2, UCHL5, UNC13B, UNC13D, UQCR11, USP3, USP40, UTS2R, VAC14, VAMP1, VASP, VAV1, VCL, VPS52, VRK1, VRK2, VRK3, VSNL1, WAS,
WDR31, WDR64, WDR81, WHRN, WIPF1, WIPI1, WIPI2, WIZ, WSCD1, WSCD2, YIPF1, YWHAG, YWHAH, ZBTB47, ZC3HC1, ZDHHC2, ZDHHC8, ZFAND4, ZFYVE1, ZFYVE19, ZMYND12, ZNF316, ZNF358, ZNF362, ZNF488,
ZNF653, ZNF669, ZNF865, ZSCAN10, ZYX

Kinase: PIP5K1C (phosphatidylinositol-4-phosphate 5-kinase type 1 gamma)
